Organism: Mus musculus
Source: miEAA, TransmiR Transcription factors precursor

microRNAs (3):
mmu-mir-1843a mmu-mir-320 mmu-mir-1b

microRNA set: Ikzf3
